Organism: Sus scrofa
Source: Gene Ontology annotations
Aspect: molecular function
Evidence codes: IEA electronic annotation

Genes annotated directly (2):
- IL1RAPL2 (interleukin 1 receptor accessory protein like 2): enables, IEA
- IL1R2: enables, IEA

GO term: interleukin-1, type II, blocking receptor activity
Combining with interleukin-1 to initiate a change in cell activity by inhibiting the activity of type I interleukin receptors.
Identifier: GO:0004910
Synonyms: IL-1 type II, blocking binding; IL-1 type II, blocking receptor; interleukin-1 blocking receptor activity; interleukin-1 type II receptor activity
Parent terms: is a interleukin-1 receptor activity
